Organism: Drosophila melanogaster
Source: Gene Ontology annotations
Aspect: molecular function
Evidence codes: IDA direct assay; IEA electronic annotation

Genes annotated directly (2):
- alpha-Est9 (alpha-Esterase-9): enables, IEA
- Ace (Acetylcholine esterase): enables, IDA PMID:1611033; IEA

GO term: cholinesterase activity
Catalysis of the reaction: an acylcholine + H2O = choline + a carboxylic acid anion.
Identifier: GO:0004104
Parent terms: is a carboxylic ester hydrolase activity
Child terms with annotated genes: acetylcholinesterase activity (2)
